Impaired platelet aggregation
Homo sapiens, Enrichr library DisGeNET

Set type: genes associated with a disease
Resource: https://www.disgenet.org

Genes (11):
KCNJ1, ABCG8, SH2B3, THPO, CALR, VWF, ITGA2B, RUNX1, ITGB3, ABCG5, DTNBP1
